# negative regulation of barbed-end actin filament capping

Organism: Danio rerio
Source: Gene Ontology annotations
Aspect: biological process
Evidence codes: IBA biological aspect of ancestor; ISS sequence or structural similarity

Any process that stops, prevents or reduces the frequency, rate or extent of barbed-end actin filament capping.

Genes annotated directly (1):
- cracd (capping protein inhibiting regulator of actin dynamics): involved in, ISS; IBA

Identifier: GO:2000813
Synonyms: negative regulation of barbed-end actin capping activity; negative regulation of barbed-end F-actin capping activity; negative regulation of plus-end actin filament capping activity; negative regulation of plus-end F-actin capping activity
Parent terms: is a positive regulation of actin filament depolymerization; is a positive regulation of actin filament polymerization; is a negative regulation of cellular component organization; is a regulation of barbed-end actin filament capping
Regulates: negatively regulates barbed-end actin filament capping
